SUZ12 18692474 ChIP-Seq MEFs Mouse
Mus musculus, Enrichr library ChEA 2022

Study: PMID:18692474
Set type: target genes near binding peaks of a transcription factor in ChIP experiments
Resource: https://maayanlab.cloud/chea3/

Genes (1019):
Abca1, Abcb4, Ace, Ache, Ccr9, Acvrl1, Adam12, Adam23, Adamts1, Adamts5, Adamts8, Adcy7, Adcy8, Adcyap1r1, Add2, Adm, Adora1, Adora2a, Adora2b, Adra1a, Adra1b, Adra1d, Adra2a, Adra2b, Adra2c, Adrb1,
Aebp1, Alcam, Aldh1a2, Aldh1a3, Alk, Alox15, Alx3, Alx4, Ank1, Ap1b1, Apba2, Apln, App, Aqp5, Ar, Areg, Arg2, Arhgap6, Arhgef7, Arsb, Dok1, Arx, Ascl1, Ascl2, Bnc1,
Astn2, Atf3, Atoh1, Atoh8, Atp10a, Atp11a, Atp2a3, Atp2b2, Atp6v1c2, Atp7b, Atp8b1, Atxn1, Avpr1a, B4galnt2, Bace2, Bach2, Barhl1, Barx1, Barx2, Bcan, Bcl11a, Bcl11b, Bcl2, Bcl6b, Bdnf,
Bfsp1, Bik, Bmi1, Bmp1, Bmp2, Bmp4, Bmp6, Bmp7, Bmp8a, Bmp8b, C1ql1, C1qtnf4, Cables1, Cacna1c, Cacna1d, Cacna1e, Cacna1g, Cacna2d1, Cacna2d3, Cacnb2, Cacnb3, Cacnb4, Cacng2, Cacng3, Cacng4,
Cadps, Calb1, Calcr, Camk2b, Camk2n1, Camk4, Camkk1, Capn2, Cartpt, Casr, Cav1, Cbln1, Cbln2, Cbx4, Cbx8, Ccar1, Cckbr, Ccnd2, Cd14, Cd302, Cd70, Cd83, Cdh11, Cdh13, Cdh2,
Cdh4, Cdh6, Cdh8, Cdk5r2, Cdkn1c, Cdkn2a, Cdkn2c, Cdx1, Cdx2, Cdx4, Cebpa, Cgnl1, Ch25h, Chga, Chgb, Chn2, Chrd, Chrdl2, Chrm3, Chrna4, Chst11, Chst2, Chst5, Chst8, Chst9,
Cidea, Cilp2, Cited1, Cited4, Cldn5, Clgn, Clstn2, Clu, Cmtm8, Cnr1, Cntnap1, Coch, Col12a1, Col13a1, Col14a1, Col15a1, Col19a1, Col2a1, Col4a1, Col4a2, Commd3, Comp, Corin, Cpeb1, Cplx1,
Cplx2, Crabp1, Crhbp, Crhr1, Crhr2, Crlf1, Crmp1, Crtc3, Cry1, Cryba2, Crym, Csf1, Cspg5, Ctnnd2, Cttnbp2, Cutc, Cx3cl1, Cxcl12, Cxcl14, Cxcl16, Cxcr4, Cyp1b1, Cyp24a1, Cyp26a1, Dab1,
Dach1, Dazap1, Dbndd2, Dbx1, Ddah1, Des, Diras2, Dkk1, Dkk2, Dlk1, Dll1, Dll4, Dlx1, Dlx2, Dlx3, Dlx4, Dlx5, Dlx6, Dmrt1, Dnaja4, Doc2b, Dpf3, Dpp4, Dpp6, Dpysl4,
Dpysl5, Drd2, Drd4, Drd5, Dscam, Dtna, Dtx1, Duoxa2, Dusp2, Dusp26, Dusp8, Dysf, Ebf1, Ebf2, Ecel1, Edil3, Edn1, Edn3, Ednrb, Eef1a2, Eef1d, Eef2k, Efna3, Efna5, Efnb2,
Egfr, Egr2, Egr3, Egr4, Eid1, Emx1, Emx2, En1, En2, Enpp1, Eomes, Epas1, Nbl1, Epha3, Epha4, Epha5, Epha6, Epha8, Epor, Erbb2, Erbb4, Esr2, Esx1, Evx1, Evx2,
Extl1, Eya1, Eya4, F2r, Fbn1, Fbn2, Fbp1, Fbxo32, Fezf2, Fgd6, Fgf12, Fgf13, Fgf14, Fgf18, Fgf2, Fgf3, Fgf5, Fgf8, Fgf9, Fgfr3, Fhl2, Fjx1, Fli1, Flnc, Flt1,
Flt3, Flt4, Fosl1, Foxa1, Foxa2, Foxb1, Foxb2, Foxc1, Foxc2, Foxd1, Foxd2, Foxd3, Foxd4, Foxe3, Foxf2, Foxg1, Foxl1, Foxl2, Foxq1, Frat1, Frzb, Fst, Fut4, Fxyd7, Fzd1,
Fzd2, Fzd3, Fzd4, Fzd6, Gab1, Gabra1, Gabra2, Gabra4, Gabrd, Gabrg3, Gad1, Gad2, Gadd45g, Galnt14, Galnt3, Galr1, Gas6, Gata2, Gata3, Gata4, Gata5, Gata6, Gatm, Gbx2, Gcgr,
Gdf10, Gdnf, Gdpd1, Gem, Gfi1, Gfpt1, Gfra1, Gfra2, Gfra3, Gfra4, Gja3, Gjb2, Gjb6, Gjd2, Gkap1, Glra1, Glrb, Gna14, Gnai1, Gnal, Gnas, Gng4, Gp1bb, Gp5, Gpc6,
Gpm6b, Gpr12, Gpr37, Gpr50, Gpr83, Gpr88, Gprc5c, Grb10, Grb14, Grem1, Gria2, Gria3, Grid1, Grid2, Grik1, Grik2, Grik3, Grin1, Grin2a, Grin2b, Grin2c, Grm1, Grm8, Gsc, Ngb,
Hand1, Hand2, Has1, Has3, Hes2, Hes5, Heyl, Hhip, Hic1, Hipk2, Hivep2, Hivep3, Hmga2, Hmx1, Hmx2, Hmx3, Cpd, Homer2, Hoxa1, Hoxa10, Hoxa11, Hoxa13, Hoxa2, Hoxa3, Hoxa4, Hoxa5,
Hoxa6, Hoxa7, Hoxa9, Hoxb1, Hoxb13, Hoxb3, Hoxb4, Hoxb5, Hoxb6, Hoxb7, Hoxb8, Hoxb9, Hoxc12, Hoxc13, Hoxc4, Hoxc5, Hoxc6, Hoxc8, Hoxc9, Hoxd1, Hoxd10, Hoxd11, Hoxd12, Hoxd13, Hoxd3,
Hoxd8, Hoxd9, Hpgd, Hpse, Hr, Hrk, Hs3st1, Hs3st3a1, Hs3st3b1, Hs6st2, Hs6st3, Hsd17b1, Hsf4, Hspa2, Htr1a, Htr1b, Htr1d, Htr1f, Htr2c, Htr6, Htr7, Htra1, Hunk, Id1, Id4,
Ier5, Igf2, Igf2r, Igfbp4, Igfbp5, Igfbp6, Ihh, Ikzf3, Il10ra, Il15ra, Il17rb, Inhbb, Insm1, Insm2, Insrr, Irf2, Irf4, Irf5, Irf8, Irs1, Irs4, Irx1, Irx2, Irx3, Irx4,
Irx5, Irx6, Isl1, Itga7, Itpr2, Jam2, Jph1, Jun, Kcna1, Kcna2, Kcna3, Kcna6, Kcnc1, Kcnd2, Kcnd3, Kcne3, Kcnh3, Kcnip1, Kcnj3, Kcnj4, Kcnj6, Kcnj8, Kcnk2, Kcnk3, Kcnk4,
Kcnma1, Kcnmb4, Kcnq4, Kcns1, Kcnv1, Kdr, Kif1a, Kirrel3, Kl, Ksr1, Ky, Lad1, Lama4, Larp6, Lats2, Lbx1, Lbx2, Lef1, Lepr, Lfng, Lgals3, Lgr5, Lhx1, Lhx2, Lhx3,
Lhx4, Lhx5, Lhx6, Lhx8, Lhx9, Lipg, Tbx1, Lmo2, Lmx1b, Lox, Loxl4, Lpl, Lrfn2, Lrp2, Lrrk2, Lrrn2, Ltbp2, Ltk, Ly6h, Lyn, Lyzl4, Mab21l1, Mab21l2, Maf, Mafb,
Mal, Map3k5, Mapk8ip2, Ebf3, Mapt, Mast1, Matn4, Mdfi, Mef2c, Meis1, Meox2, Mesp1, Mesp2, Mfap3l, Mfhas1, Mgll, Mid2, Mixl1, Mlf1, Mllt3, Mmp15, Mmp16, Mmp17, Moxd1, Mras,
Mrc2, Msc, Msx1, Msx2, Nab1, Ndn, Nefl, Nell2, Nes, Neurod2, Neurog1, Neurog2, Neurog3, Nfatc1, Nfatc2, Nfe2l3, Nfia, Nfib, Nfil3, Nfix, Ngef, Ngfr, Nhlh2, Nkx1-2, Nkx2-2,
Nkx2-3, Nkx2-5, Nkx6-1, Nkx6-2, Nnat, Nog, Nos1, Npas1, Npas2, Npas3, Nppc, Npr1, Npr3, Nptx1, Nptx2, Npy1r, Npy5r, Nr2e1, Nr2f1, Nr2f2, Nr4a2, Nr4a3, Tec, Nr5a1, Nrg3, Nrn1,
Nrp1, Nrp2, Nrxn2, Nsg1, Nt5e, Ntf3, Ntn1, Ntn4, Ntrk2, Ntrk3, Ntsr1, Ntsr2, Nxph1, Nxph2, Ocln, Olig1, Olig2, Onecut1, Oprd1, Id3, Osmr, Osr1, Otop1, Otp, Otx1,
Otx2, Ovol1, Oxt, Oxtr, P2ry1, P2ry2, Pacsin1, Pam, Papolb, Pappa, Parp8, Parva, Pax1, Pax2, Pax3, Pax5, Pax6, Pax7, Pax8, Pax9, Pbx3, Pcdh10, Pcdh7, Pcdh8, Pcdha11,
Pcdha5, Pcsk1, Pcsk2, Pde10a, Pde3a, Pde3b, Pde4a, Pde8a, Pdgfra, Pdzrn3, Pex2, Pgr, Phlda2, Phox2b, Pitx1, Pitx2, Pitx3, Pkdrej, Pkib, Pkp1, Plagl1, Plek2, Plekho1, Pllp, Plxna2,
Plxnc1, Plxnd1, Podxl, Pogk, Rbp4, Popdc1, Pou3f1, Pou3f2, Pou3f3, Pou3f4, Pou4f1, Pou4f2, Pou4f3, Pou6f1, Ppl, Ppp1r1b, Ppp3cc, Prdm16, Prkar1b, Prkar2a, Prkca, Prkce, Prkch, Prkcq, Prkg1,
Prkg2, Rax, Prm1, Prok2, Prom1, Prox1, Prr16, Prrx1, Prss12, Psmb9, Ptf1a, Ptgdr, Ptger2, Ptger3, Ptger4, Ptgs2, Pthlh, Ptp4a3, Ptpn13, Ptpn5, Ptpre, Ptprm, Ptpro, Ptprt, Ptpru,
Ptprz1, Ptx3, Rab20, Rab32, Rab3b, Ramp2, Rasd1, Rasgrf1, Rasgrf2, Rasgrp1, Rasl11a, Rassf5, Rbm43, Reep1, Reln, Rem1, Ret, Rfx4, Rgl1, Rgl3, Rgs10, Rgs20, Rgs6, Rgs7, Rgs7bp,
Rhcg, Rhobtb1, Cck, Ripk3, Rnf130, Ror1, Ror2, Rora, Rprm, Rrad, Rreb1, Rtkn, Runx1, Runx2, Rxrg, Ryr2, Sall2, Sall3, Satb1, Scg3, Scn5a, Scnn1g, Scube2, Sema3c, Sema3f, Sema5b, Sema6a,
Sema7a, Sez6, Sez6l, Sfmbt1, Sfrp1, Sfrp5, Sp5, Sfxn1, Sgcd, Sh2b2, Shc3, Shh, Shox2, Siah2, Sim1, Sim2, Six1, Six2, Six3, Six6, Slc12a5, Slc16a14, Slc16a9, Slc18a3, Slc1a1,
Slc1a2, Slc22a3, Gda, Slc26a4, Slc30a3, Slc30a4, Slc32a1, Slc34a2, Slc4a2, Slc4a4, Slc5a1, Slc6a2, Slc6a4, Slc7a10, Slc7a2, Slc7a8, Slco2a1, Slit1, Slit2, Slit3, Smad6, Smarca2, Smarcd3, Smoc2, Smpd3,
Snai2, Snap91, Sncaip, Sntb1, Sntg1, Sod3, Sorcs3, Sox1, Sox11, Sox13, Sox17, Sox18, Sox3, Sox4, Sox6, Sox7, Sox8, Sox9, Sphk1, Spock1, Srms, Srp9, Sstr1, Sstr2, Sstr4,
St3gal1, St3gal6, St6galnac5, St7, St8sia1, St8sia2, St8sia3, St8sia4, Stac, Stc2, Stk32c, Stk39, Stox2, Susd3, Sv2b, Svep1, Syn2, Synj2, Sypl2, Syt10, Syt2, Syt6, Tac1, Tacr1, Tacstd2,
Tal1, Tap1, Tbc1d1, Tbc1d9, Tbr1, Tbx15, Tbx2, Tbx20, Tbx21, Tbx3, Tbx4, Tbx5, Tbxas1, Tcf21, Tesc, Tgfa, Tgfb1, Tgfb2, Tgfbi, Tgfbr1, Tgfbr2, Tgfbr3, Thpo, Thrb, Tiam2,
Tll1, Tll2, Tlx1, Tlx2, Tlx3, Tmeff2, Tmod1, Tmod2, Tmprss2, Tnfaip2, Tnfrsf11a, Tnfrsf19, Tnfrsf8, Tpm1, Trim36, Trim62, Trpc1, Trpc3, Trpc4, Trpc6, Trpv4, Tshr, Tspan11, Tspan2, Tub,
Twist1, Twist2, Ube2j1, Ucn, Unc13b, Unc5c, Vamp5, Vav1, Vav3, Vax1, Vax2, Vipr1, Vipr2, Vldlr, Wnk4, Wnt1, Wnt10a, Wnt10b, Wnt11, Wnt2, Wnt2b, Wnt3, Wnt3a, Wnt4, Wnt5a,
Wnt5b, Wnt6, Wnt7a, Wnt7b, Wnt9b, Wt1, Zbtb7b, Zfpm1, Zfpm2, Zhx1, Zic1, Zic2, Zic4, Znrf4
